Organism: Mus musculus
Source: miEAA, miRWalk GO mature

microRNAs (2):
- mmu-miR-149-5p
- mmu-let-7b-5p

microRNA set: GO0008190 eukaryotic initiation factor 4e binding
